SAFB2 (scaffold attachment factor B2)
Homo sapiens, ChEA3 tissue library, other lower GI

Content: genes co-expressed with the factor in samples of this tissue

Co-expressed genes (300):
TMEM101, CIRBP, SRRT, TTLL3, EVL, PABPN1, PLXNA3, BRD8, PILRB, SH3GLB2, TLE1, GOLGA2, RGL2, ZNF76, SLC25A29, PRXL2A, UBE2G2, PKD1L2, HSF4, KAT2A, PLA2G6, CLK2, PABPC1L, PNPLA7, LRRC41,
CCNL2, RP4-800G7.2, APOL2, WDR45B, SOX13, SLC34A2, CDK10, SMARCC2, CLK3, SUGP2, SAFB, WDR90, EHMT1, WDR91, PITPNM3, INTS11, TSC2, KCNC3, CNDP2, CELSR1, GIGYF1, XRCC3, TRIM41, PLEKHH3, PTOV1,
PAX2, LUC7L, PIAS3, POMGNT1, GPT2, MUM1, PHLDB1, MATCAP1, GOLGA8B, CEP164, MAPK8IP3, TMEM132C, PPP2R1A, CD81, SFSWAP, RANGAP1, USP4, LTBR, AP2A2, EZH1, CSNK1E, NELFCD, ANKZF1, WASH6P, CYTH2,
NFATC2IP, RABL2B, MRI1, IRF3, CSNK1D, GPR173, NXF1, ELAPOR1, ASRGL1, RNASET2, PAX8, APBB3, TUBGCP6, ATP6V1C2, WDR13, GATD1, PPIB, SRRM2, SH2B1, APOL1, HDAC7, RPL32P3, THEM4, CDC37, TSPYL2,
DDX51, SCNN1A, ZFYVE21, STK36, CDK11A, DNAJC7, GRIPAP1, HDAC6, ZFTRAF1, FOXRED1, RHEX, SEMA4C, NEIL1, SYMPK, HNRNPM, JMJD7-PLA2G4B, RGL3, RAPGEF3, FBXW4, INO80E, GNAS, RP11-344N17.15, ATG16L2, ARFGAP1, CDK5RAP3,
SCAMP4, OBSL1, EMC10, ATG4B, PAPSS1, TCF25, TUBGCP2, CXXC1, NARF, TMEM63A, TAF1C, PIDD1, ARHGAP33, ANKRD35, RPL12, PUS1, EIF3C, PLEKHG5, MZF1, TBCD, TRIM11, SEC14L1, ENTREP1, CCDC57, SPOUT1,
PPM1G, IP6K2, ELAC2, MAN1B1, IL20RA, CLBA1, MUC1, WASH2P, APCDD1, HEMK1, DPH7, PHYHD1, SPPL2B, ORAI2, ELMOD3, MPHOSPH8, CPXM1, GPAT4, RAC1, ERICH1, DDX11, SHROOM1, GATA2, ANKRD11, ODF2,
BRD9, CYB561, UPF3A, PNKP, CD151, PLEKHG3, BRD2, ING5, NPIPB5, UBTF, IFT122, FASTK, LAS1L, DYNC1I2, DNMT1, NMT1, STK25, LPIN3, KMT2B, PTPN18, DYNC2I2, SMARCA4, ATF6B, WDR59, TNFRSF25,
ATAD3B, TMSB4X, CPNE2, PCED1A, ZMIZ2, RBM10, WHRN, ORC6, CDK20, NPDC1, NAGK, HS6ST1, GGA1, B4GALNT3, SIN3B, GNPTG, SPATA20, CTC1, DDX27, UPF2, PTMA, GYS1, PRMT2, POU5F1, CILP,
METAP2, ZNF556, MRNIP, SNRNP70, WIPI2, ANKRD13D, TMUB2, AP1M1, CWC25, KRI1, SGSM3, RING1, NASP, PPP6R2, SAT1, SULF2, INO80B, HDAC1, LZTR1, PABPC4, GOLGA8A, ARRDC2, SRRM1, DNAAF1, YBX3,
NUDCD3, NPIPB3, SLC25A1P3, BIN3, NSRP1, LIMK2, TPI1, WDR55, SLC44A2, RAB13, JPT2, CDK16, SGSM2, PRKX, NAP1L4, EPOR, DENND6B, WDR6, ENSA, PHACTR4, ZNF276, CD200, NOL3, ILF3, PIGQ,
STX18, PRDX2P4, STAG3L3, ZNF875, PSMC5, CYP4F34P, RASD1, PLA2G4F, CAPS, GMPPB, ZSCAN18, DLG5, NHERF2, C9orf152, COQ4, PAPLN, ZNF692, ADGRG2, ZNF589, EIF5B, TUBB4B, PLXNB1, ARSD, HMG20B, MT-CO3
